Organism: Mus musculus
Source: Gene Ontology annotations
Aspect: biological process
Evidence codes: IEA electronic annotation; ISO sequence orthology

Genes annotated directly (3):
- Abcc4 (ATP-binding cassette, sub-family C member 4): involved in, IEA
- Abcc5 (ATP-binding cassette, sub-family C member 5): involved in, IEA
- Slc17a9 (solute carrier family 17, member 9): acts upstream of or within, ISO PMID:18375752

Further genes annotated to more specific terms (7):
Lrrc8a, Lrrc8b, Lrrc8c, Lrrc8e, Shoc2, Slc19a1, Slc46a2

GO term: guanine nucleotide transmembrane transport
The process in which a guanyl nucleotide is transported across a membrane.
Identifier: GO:1903790
Synonyms: guanyl nucleotide transmembrane transport
Parent terms: is a guanine nucleotide transport; is a purine-containing compound transmembrane transport; is a nucleotide transmembrane transport
Child terms with annotated genes: cyclic-GMP-AMP transmembrane import across plasma membrane (7)
